GO0021861 forebrain radial glial cell differentiation
Homo sapiens, miEAA, miRWalk GO mature

microRNAs (18):
hsa-miR-93-5p, hsa-miR-335-5p, hsa-miR-7-5p, hsa-miR-199b-5p, hsa-miR-148b-3p, hsa-miR-221-3p, hsa-miR-222-3p, hsa-miR-1301-3p, hsa-miR-296-3p, hsa-miR-23a-3p, hsa-miR-92a-3p, hsa-miR-628-3p, hsa-miR-34a-5p, hsa-miR-524-5p, hsa-miR-940, hsa-miR-26a-5p, hsa-miR-193b-3p, hsa-let-7b-5p
